tRNA (guanine(18)-2'-O-ribose)-methyltransferase activity
Gallus gallus, Gene Ontology annotations

Catalysis of the reaction: S-adenosyl-L-methionine + guanosine 18 in tRNA= S-adenosyl-L-homocysteine + 2'-O-methylguanosine 18 in tRNA + H+.

Identifier: GO:0141100
Synonyms: tRNA (guanine(18)-2'-O-)-methyltransferase activity; tRNA (guanosine(18)-2'-O)-methyltransferase activity
Parent terms: is a tRNA (guanine) methyltransferase activity
Aspect: molecular function
Evidence codes: IEA electronic annotation

Genes annotated directly (1):
- TARBP1 (TAR (HIV-1) RNA binding protein 1): enables, IEA
